# PD180053

Organism: Homo sapiens
Source: Probes & Drugs

Targets (11):
- HDAC7 (histone deacetylase 7): cellular pActivity 5.02
- HDAC11 (histone deacetylase 11): cellular pActivity 5.02
- HDAC4 (histone deacetylase 4): cellular pActivity 5.02
- HDAC2 (histone deacetylase 2): cellular pActivity 5.02
- HDAC1 (histone deacetylase 1): cellular pActivity 5.02
- HDAC9 (histone deacetylase 9): cellular pActivity 5.02
- HDAC6 (histone deacetylase 6): cellular pActivity 5.02
- HDAC5 (histone deacetylase 5): cellular pActivity 5.02
- HDAC3 (histone deacetylase 3): cellular pActivity 5.02
- HDAC10 (histone deacetylase 10): cellular pActivity 5.02
- HDAC8 (histone deacetylase 8): cellular pActivity 5.02
